# regulation of platelet aggregation

Organism: Mus musculus
Source: Gene Ontology annotations
Aspect: biological process
Evidence codes: IBA biological aspect of ancestor; IDA direct assay; IEA electronic annotation; IMP mutant phenotype; ISO sequence orthology; ISS sequence or structural similarity

Any process that modulates the rate, frequency or extent of platelet aggregation. Platelet aggregation is the adhesion of one platelet to one or more other platelets via adhesion molecules.

Genes annotated directly (8):
- Adgrg1 (adhesion G protein-coupled receptor G1): involved in, IDA PMID:33097663; IEA; ISO
- Cela2a (chymotrypsin-like elastase family, member 2A): involved in, ISS; IBA
- Lyn (Lyn proto-oncogene, Src family tyrosine kinase): involved in, IMP PMID:20189992
- Prkca (protein kinase C, alpha): involved in, IMP PMID:19147982; ISO
- Prkcd (protein kinase C, delta): involved in, IEA
- Prkcq (protein kinase C, theta): involved in, IMP PMID:19433059; IEA
- Syk (spleen tyrosine kinase): involved in, IMP PMID:9171347
- Vps33b (vacuolar protein sorting 33B): involved in, IMP PMID:25947942

Further genes annotated to more specific terms (22):
Ceacam1, Pdpn, C1qtnf1, Mmrn1, Jak2, Serpine2, Emilin1, Adamts18, Htr2a, Sh2b3, Tmx1, Mfsd2b, Il6, F11r, Vwf, Cd9, Alox12, Ubash3b, Il6ra, Emilin2, Ctsg, Prkg1

Identifier: GO:0090330
Parent terms: is a regulation of platelet activation; is a regulation of homotypic cell-cell adhesion
Regulates: regulates platelet aggregation
Child terms with annotated genes: negative regulation of platelet aggregation (11); positive regulation of platelet aggregation (12)
